Organism: Homo sapiens
Source: KEA3, STRING library
Content: functional partners from STRING

Associated proteins (379):
CYP1A1 AGO2 SPOCK1 COMT ANAPC1 LAMA1 CDC42 ADGRL3 FGFR2 TIGD2 TNFSF11 SBK2 POMZP3 MICA H2AX MAPK14 ZNF224 FRMD4A SNTG2 NQO2 CCDC9 HERC3 MIR1915HG ZBTB24 GNAS
CYP1B1 CROCC PFKFB2 CCNO NOL4L NEK11 CCL27 TNF WDR3 HOMER2 CUX2 TMEM204 PLK2 BARD1 NEK3 RAD51C KLK7 CLDN8 ABCA7 AKIRIN1 LRRK2 DNAJC13 BPNT2 HSPH1 ATRNL1
MAPK3 PAX2 NCOA3 NOL8 RB1CC1 FRMD5 ZNF365 ARMC3 HSD17B7 HSD11B1L BRCA2 NEK8 HS3ST4 FAM81B SNCA A1BG-AS1 TP53 NEK4 STUB1 SNAI2 WDR76 CBLL1 CHST2 GLE1 SLC35G5
ANAPC4 C3orf52 RPGR NEK1 TCIM ANKRD37 CDC25A AFF4 DMPK MAPK11 ALDH1L1 RAF1 CXCR4 MAPK7 OXR1 ELOVL7 ACKR2 ARSG ODAD2 STXBP4 KIF11 ACKR4 MNMIP1 SOX4 LNX1
SERF1B CMSS1 FBN2 USP43 WRAP73 CLDN14 LDLRAD4 JRK AUTS2 ORM2 SBK3 EPHA10 SMG1 MAPK12 UCHL5 MBOAT2 ELL2 PHACTR3 BUB1 EPN3 LRRN3 SPTB GRM8 TCF4 MTSS1
ZBTB1 DAZAP2 TUBA3D PCM1 ZNF461 GNAO1 EXOSC9 HERC1 MAPK13 NEK9 FN1 CSN1S1 BAG4 NEK5 NFKBIZ NCAPD3 COPB2 SLC16A6 EPHB6 NEK6 SH3BGRL DOCK11 S100A5 BRAF RFTN2
TXNL4B MAPK15 RAD51 MCF2 NUDCD1 CDKN1B EXD3 MRPL51 CCND1 MAPK1 TRIM36 SPINK13 PTEN LSM1 ACER2 CEP83 PLK3 HECTD4 FLACC1 CSGALNACT1 MAP2K5 MAPK4 CCDC177 TGFB1 HRAS
ABHD2 SLC26A2 MRPS30 ESR1 SSUH2 USP4 COX11 VIM DDX6 PARD3B MPC2 MAD1L1 NDFIP2 ERBB2 SCRG1 SHROOM3 NEK7 NQO1 FAM153A RCC1 TAS2R16 RHOG HES7 PGM1 SWT1
RHOA ATR CCR10 EEA1 CDYL2 SERGEF PLK1 PLCL1 CEP250 RARS1 CHEK2 MATN2 LCN2 HMMR NECTIN3 PKDCC LZTS1 IBTK ATP10A ZZEF1 TNK2 ZNF217 PIK3CA RCC1L TOM1L1
C16orf90 YWHAZ MATN4 CDH1 PNKD CNTLN TPPP2 USP36 TOX3 ALS2 RCC2 ZNF222 RCCD1 FCRL6 MAP2K1 SUCLG1 ZMIZ1 CCL21 LRCH1 LTA CYP17A1 HERC2 EEFSEC SLC4A7 MPDZ
FOXA1 TFF1 PAN2 FBN1 MAPK6 SPDYA ABHD8 NOTCH2 MYC DICER1 WWC1 BEND4 ST6GALNAC1 ARHGAP21 SASH3 FBH1 FBXW12 FSIP1 MOGAT2 LSP1 IGFBP1 PNPLA8 MPHOSPH6 SERF1A CYP2U1
CCDC141 PPP2CB PIM1 TACC1 GAR1 OFCC1 TUBA3C EPN1 MAP2K2 ECI2 CENPN SMOC1 ADARB2 NEBL COPB1 ITGA6 EIF4ENIF1 PALB2 TPD52 SLITRK6 CFAP45 STEAP4 PACS1 SLC67A1 DEFB127
BRCA1 PPM1K LAMA2 MYOF LRRC45 BACE1 RAN CCDC170 KRT72 ANKLE1 MAP2K4 RAD51B MICAL1 CCDC134 AR FYRD1 ARHGEF5 ZNF106 TEX14 FAM153B ASRGL1 IL20RA APLNR PGR CASP8
L3MBTL4 PPM1D RSPH14 SLC41A1 RCBTB2 ADGRB3 CYP19A1 C8orf33 HNRNPL ENDOD1 LAPTM4B EPB41L3 CRTC1 SLC45A3 FGD4 LRRK1 EPB41L4A JRKL POMK TMCC3 MPZL1 FCGR1BP CXCL12 OLFML3 TMEM150A
OTUD7B CLDN12 HSD11B1 RPS6KA6 SLC38A4 RCBTB1 PLSCR1 CCR7 RNF144B TNK1 MAP7D1 NEK2 ARMC12 GREB1 LONRF1 TBX15 STRIP2 HSD17B2 ARAF MTMR9 SMC4 POT1 SEC62 KLK5 TBCK
CMTM6 CDK9 MAP3K1 ATM

Kinase: NEK10 (NIMA related kinase 10)
